# LNCAP

Organism: Homo sapiens
Source: Enrichr library ARCHS4 Cell-lines
Set type: genes most highly and specifically expressed in a cell line or tissue across uniformly processed public RNA-seq samples
Resource: http://amp.pharm.mssm.edu/archs4

Genes (2395):
AACS, AACSP1, AADAT, AAK1, ABAT, ABCA12, ABCA17P, ABCA2, ABCA3, ABCC4, ABCC8, ABCG1, ABHD10, ABHD14A-ACY1, ABHD2, ABHD4, ABI3, ACACA, ACADSB, ACADVL, ACE2, ACER2, ACKR3, ACOT2, ACP3,
ACSL1, ACSM1, ACTG1P18, ACTL10, ACTRT1, ACY1, ADAM11, ADAM15, ADAM2, ADAM22, ADAM7, ADAMTS1, ADAMTS13, ADAMTS17, ADAMTSL3, ADCY1, ADGRF5P1, ADGRF5P2, ADGRG1, ADGRG6, ADGRL1, ADGRV1, ADH1C, ADI1, ADM2,
ADPRHL1, ADRA1A, ADRA2A, ADRB2, AFF3, AFF4, AGA, AGKP1, AGPAT3, AHCYP8, AIDA, AIF1L, AK4, AK8, AKAP5, AKAP6, AKAP8P1, AKR1A1, AKTIP, ALDH3B2, ALDH6A1, ALDH9A1, ALOX15, ALOXE3, ALPK3,
ALX4, AMACR, AMD1, AMELX, AMIGO1, AMOT, ANK3, ANKDD1A, ANKEF1, ANKRD18EP, ANKRD20A10P, ANKRD20A17P, ANKRD20A3P, ANKRD20A8P, ANKRD22, ANKRD24, ANKRD29, ANKRD44, ANKRD62, ANKS1B, ANTXRL, ANXA9, AOC2, AP1M2, APBA1,
APBA2, APBB3, APH1B, APLN, APLP1, APOD, APOF, APOOL, ARFGEF3, ARG2, ARHGAP20, ARHGAP28, ARHGAP30, ARHGAP32, ARHGAP42P1, ARHGAP42P2, ARHGAP44, ARHGAP6, ARHGAP8, ARHGEF16, ARHGEF26, ARHGEF34P, ARHGEF35, ARHGEF37, ARHGEF38,
ARHGEF5, ARHGEF9, ARL1, ARL4AP1, ARL6IP5, ARMC12, ARSD, ARSDP1, ARVCF, ARX, ASAH1, ASCL5, ASNSP1, ASNSP3, ASPG, ASZ1, ATE1OSP, ATG3, ATN1, ATOH7, ATOSA, ATP10A, ATP11B, ATP12A, ATP1B1,
ATP2B1, ATP2C2, ATP4B, ATP5MC1P3, ATP6V0E2, ATP8A1, ATP8B1, ATP9A, ATPAF1, ATXN7L1, AUTS2, AZGP1, AZGP1P1, AZGP1P2, B3GALT6, B4GALNT4, BAGE2, BAGE5, BANK1, BARD1, BBS10, BBS2, BCAP31P1, BCAP31P2, BCAS2P1,
BCHE, BCL11B, BCL9, BCRP2, BCRP7, BDH1, BDP1, BDP1P, BEND4, BEST1, BEX2, BHLHA15, BICD1, BICDL2, BIK, BIN1, BLNK, BLOC1S6, BMPR1B, BMPR2, BMS1P10, BMS1P22, BMS1P9, BMX, BNIP3P26,
BNIP3P30, BNIP3P42, BOLA1, BPHL, BRD3OS, BRDT, BRI3P1, BROX, BRWD1P2, BSCL2, BSNDP2, BSPRY, BTBD8, BTBD9, BTD, BTF3L4P3, BTG1, BTLA, BUD13P1, C1GALT1P1, C1orf116, C1QTNF3, C1QTNF3-AMACR, C1QTNF9B, C2CD4D,
CA12, CAB39L, CABP4, CACFD1, CACNA1D, CACNA2D2, CALD1, CALML4, CALML6, CAMK2B, CAMK2N1, CAMKK1, CAMKK2, CAMSAP3, CANT1, CAP1P2, CAPN13, CAPSL, CARD14, CARF, CARNS1, CARS1P2, CARTPT, CASKIN1, CASP16P,
CASTOR1, CASZ1, CATSPER2P1, CBFA2T2, CBLC, CBLN2, CBR3, CBS, CBX4, CBX6, CBX7, CBY3, CCDC110, CCDC121, CCDC125, CCDC144BP, CCDC149, CCDC154, CCDC159, CCDC177, CCDC179, CCDC186, CCDC24, CCDC60, CCDC78,
CCDC83, CCDC85A, CCDC85C, CCDC87, CCDC88C, CCL8, CCNB3, CCNG2, CCNI, CCT6B, CCT8L1P, CD164L2, CD177, CD200, CD27, CD274, CD9, CDC42BPG, CDCP1, CDH1, CDH12, CDH12P2, CDH15, CDH26, CDIP1,
CDIPTOSP, CDK14, CDK19, CDK20, CDS1, CDY4P, CDYL2, CEBPA, CEP70, CERS4, CERS6, CFAP126, CFAP184, CFAP263, CFAP43, CFAP47, CFAP52, CFAP69, CFAP70, CFAP91, CFAP92, CFAP99, CGN, CGNL1, CGREF1,
CHD3, CHD6, CHDH, CHEK2P2, CHIC1, CHPT1, CHRM1, CHRNA2, CHRNA4, CIART, CICP16, CICP9, CILK1, CIMAP1B, CIMAP3, CIMIP2B, CIPC, CIRBP, CISD3, CKB, CKMT1A, CKMT1B, CLCN3, CLCN4, CLDN12,
CLDN23, CLDN3, CLDN4, CLDN7, CLDN8, CLEC18C, CLEC2A, CLEC7A, CLGN, CLMN, CLN8, CLSTN1, CLUHP10, CLUHP4, CLUHP5, CLUL1, CMA1, CMTM2, CMTM4, CNBD1, CNDP2, CNFN, CNGA1, CNGB3, CNKSR1,
CNKSR2, CNTN2, CNTN3, CNTN4, CNTN5, CNTNAP4, COBL, COBLL1, COL26A1, COL6A1, COLEC12, COLQ, COQ5, COQ6, COX7A2P1, COX7B2, COXFA4L2, CPE, CPEB4, CPHL1P, CPLX1, CPLX3, CPNE3, CPNE7, CPSF1P1,
CPT1A, CPT2, CRACR2B, CRB3, CREB3L4, CREBL2, CRIPAK, CRISP3, CROT, CRTC1, CRYL1, CSAD, CSAG1, CSAG2, CSAG3, CSAG4, CSMD1, CSPG4P10, CSPG5, CTAGE15, CTAGE4, CTAGE8, CTBP2P1, CTBP2P2, CTBS,
CTNNA3, CTSF, CTSH, CTSO, CTXN3, CWH43, CX3CR1, CXADRP2, CXCL16, CYB561, CYB5A, CYB5D1, CYB5D2, CYB5R5, CYFIP2, CYP2C18, CYP2C19, CYP2C9, CYP2J2, CYP2U1, CYP39A1, CYP4F11, CYP4F30P, CYP4V2, CYP4Z1,
CYP7A1, CYSRT1, DAB1, DAGLA, DBIL5P, DBT, DCAF6, DCDC2B, DCLK2, DCST1, DCST2, DDC, DDO, DDX3Y, DDX43, DDX53, DDX6, DEFB109B, DEFB109D, DEFB126, DEFB132, DEGS1, DEGS2, DENND11, DENND1B,
DENND1C, DEPTOR, DEUP1, DGAT2, DGKB, DGKQ, DHRS13, DHRS7, DHX36, DIDO1, DIO3, DIP2C, DLG3, DLGAP2, DLL1, DLL3, DMGDH, DMXL1, DNAAF11, DNAH1, DNAH10, DNAH2, DNAH5, DNAH6, DNAH8,
DNAH9, DNAI7, DNAJA1P2, DNAJC28, DNAJC30, DNASE1, DNASE2B, DOCK3, DOP1B, DPYSL5, DQX1, DRC3, DRC9, DSC1, DSEL, DSG1, DTNB, DTWD2, DUSP16, DUSP2, DUSP29, DUSP8, DUX4L16, DUX4L17, DUX4L18,
DUX4L19, DUX4L26, DUX4L27, DUX4L34, DUX4L35, DUX4L37, DUX4L46, DUX4L9, DUXAP9, DYNLRB2, DYRK1B, EBF2, EBF3, ECH1, ECHDC2, ECHDC3, EDA, EDN2, EEF1A1P20, EEF1A2, EEF1B2P8, EEF1DP3, EEF1DP4, EEPD1, EFCC1,
EFHC2, EFL1P2, EFNA1, EFNA3, EFNA4, EFNA5, EFS, EGF, EHD3, EHF, EID1, EIF1AY, EIF3FP1, EIF4EBP3, ELF3, ELF5, ELFN2, ELK4, ELL3, ELMO3, ELOVL7, EMB, EMC10, EME2, EN2,
ENDOD1, ENHO, ENO4, ENOX1, ENPP4, ENPP5, ENPP7P1, ENPP7P14, ENPP7P4, ENPP7P6, ENPP7P7, ENSAP3, ENTPD2, ENTPD3, ENTPD5, ENTREP2, EPB41L4B, EPHA1, EPHA10, EPHA6, EPHB3, EPHX1, EPHX2, EPHX4, EPM2AIP1,
EPN3, EPPK1, ERBB2, ERBB3, ERGIC1, ERI2, ERLIN2, ERN1, ESRP1, ESRP2, ESYT3, ETFB, ETFBKMT, ETFDH, ETV2, EVC, EVI5L, EVPL, EVX1, EXOC3L1, EXOC5P1, EXPH5, EYA2, F12, F8,
F8A1, F8A3, FA2H, FAAH2, FABP6, FADS2, FAHD2P1, FAM111A, FAM120AOS, FAM120C, FAM13A, FAM162A, FAM174A, FAM174B, FAM177B, FAM182B, FAM184B, FAM197Y6, FAM197Y8, FAM218A, FAM221B, FAM231D, FAM234B, FAM27D1, FAM27E3,
FAM43A, FAM47C, FAM47E, FAM47E-STBD1, FAM53A, FAM81B, FAM86B1, FAM86EP, FAM90A11, FAM90A12, FAM90A24, FAM90A27P, FAM90A28P, FAM91A3P, FAN1, FANCD2P2, FANCF, FARP2, FBLN2, FBP2, FBXL17, FBXL22, FBXL7, FBXO16, FBXO25,
FBXO28, FBXO9, FBXW11P1, FCGBP, FCGR1A, FCGR1BP, FCN2, FECH, FER1L6, FEV, FEZF2, FFAR2, FGF7, FGFRL1, FHDC1, FHIP1A, FICD, FLCN, FLT3, FMO4, FNBP1L, FNDC10, FOCAD, FOLH1, FOLH1B,
FOXA1, FOXB2, FOXD4, FOXD4L1, FOXD4L3, FOXD4L4, FOXD4L5, FOXN1, FOXO3, FOXP3, FOXR1, FOXRED2, FRG1JP, FRMPD1, FRMPD2, FRMPD2B, FRMPD3, FRY, FSCB, FSCN2, FSIP1, FTCDNL1, FTH1P20, FTHL17, FTLP14,
FTO, FUT3, FXYD3, FYCO1, FYRD1, FZD1, FZD3, GABARAP, GABPB1, GABRA3, GABRB3, GADD45G, GAGE1, GAGE12F, GAGE12G, GAGE12J, GAGE2A, GAGE2E, GAL3ST2, GALNT18, GALNT3, GALR3, GAPDHP71, GARIN5A, GARIN6,
GARNL3, GAS2L1, GASK1A, GASK1B, GATA2, GBA3, GCG, GCNT1, GCNT1P1, GDF15, GDF9, GDPD1, GFOD2, GGT2P, GGT3P, GGTA2P, GHR, GIMAP2, GIMAP6, GJB1, GK5, GLB1L2, GLP1R, GLS2, GLTPD2,
GLYATL1, GLYATL1B, GLYATL1P1, GLYATL1P2, GLYATL1P4, GLYATL2, GLYATL3, GMNC, GNA14, GNAZ, GNG13, GNG7, GNMT, GNPTAB, GNRH2, GOLGA2P10, GOLGA2P6, GOLGA2P7, GOLGA2P8, GOLGA6A, GOLGB1, GOLM1, GOLM2, GOLPH3L, GOLT1A,
GPA33, GPER1, GPR137B, GPR143, GPR158, GPR27, GPR63, GPRASP1, GPRASP2, GPRIN2, GRAMD1C, GRB10, GREB1L, GRHL2, GRID2IP, GRIK2, GRIK5, GRIN2C, GRIN3A, GRINA, GRK1, GSC, GSK3B, GSPT2, GSTA1,
GSTA2, GSTA4, GSTM3, GTF2A1, GTF2A1L, GTF2H2, GTF2H2B, GTF2H2C, GTF2IP3, GTF2IP6, GTPBP10, GUCY1A1, GUCY1B1, GULOP, GULP1, GUSBP1, GUSBP2, GUSBP3, GUSBP4, GUSBP6, GUSBP9, H2AJ, H2BC21, H2BP2, H3C6,
H6PD, HCG4, HDAC1P2, HEATR9, HEBP2, HERC2P4, HERC2P5, HERC2P8, HERC3, HERC6, HES6, HGD, HGSNAT, HID1, HINT2, HINT3, HIPK2, HIVEP2, HLA-DMB, HLA-DPA3, HLA-DRB6, HLCS, HLF, HLTF, HMGB1P35,
HMGB3P22, HMGB3P24, HMGCS2, HMGN1P7, HMGN2P46, HNF1B, HNRNPA1P45, HNRNPA1P73, HOGA1, HOMER2, HOOK1, HOOK2, HOXA10, HOXB13, HOXC12, HOXC13, HOXC4, HOXC5, HOXC6, HPN, HPR, HS3ST1, HSBP1L1, HSD11B2, HSD17B1,
HSD17B1P1, HSD17B4, HSD17B8, HSF4, HSFY3P, HSPA8P1, HSPA8P14, HSPA8P8, HSPA8P9, HTR2C, HTR3A, HTR5A, HTR7P1, HYDIN, ICA1, IDH1, IDNK, IDUA, IFIT2, IFNL3P1, IFT27, IFT70A, IFT70B, IGF2R, IGHEP1,
IGHEP2, IGHV1OR15-6, IGHV3-13, IGHV3-36, IGHV3-38, IGHV3-66, IGIP, IGKV1OR10-1, IGLCOR22-1, IGSF9, IGSF9B, IL17C, IL17RC, IL17RD, IL1R1, IL1RAPL1, IL1RN, IL25, IL36G, IL36RN, IL38, IL6R, IMPG1, INHBB, INPP5J,
INSL5, INTS3, IP6K2, IPCEF1, IPO5P1, IQANK1, IQCE, IQCN, IQUB, IRF2BPL, IRF5, IRF6, IRF7, IRX2, IRX4, ISCA1P4, ISM2, ISX, ITIH4, ITPK1, ITPKB, IVD, IYD, JAG2, JAKMIP1,
JAKMIP3, JPH1, KBTBD11, KBTBD3, KBTBD7, KCNC2, KCND2, KCND3, KCNG1, KCNH8, KCNIP3, KCNJ9, KCNK13, KCNMA1, KCNN2, KCNQ1, KCNQ4, KCNRG, KCNS2, KCNS3, KCNU1, KDF1, KDM5D, KDM6A, KDM6B,
KIAA0319L, KIAA1217, KIAA1328, KIAA1671, KIF1A, KIF1B, KIF28P, KIF3A, KIF3B, KIF5C, KLF15, KLF2P2, KLF9, KLHDC9, KLHL1, KLHL27, KLHL28, KLHL31, KLHL35, KLHL42, KLK15, KLK2, KLK3, KLK4, KLKP1,
KMT2C, KRABD2, KRT2, KRT89P, KRT8P46, KRTAP4-4, KRTAP5-1, KRTAP5-2, KRTCAP3, KSR2, LAD1, LAMA3, LAMP2, LARGE2, LCP1, LDHAL6EP, LDHD, LDOC1, LENEP, LENG9, LGI2, LGI3, LGMN, LHX2, LIMCH1,
LIN7A, LINC00328-2P, LINGO3, LINGO4, LIPM, LMAN1L, LMF1, LMLN, LMNTD2, LMTK1, LMX1B, LNX2, LONP2, LONRF2, LONRF2P1, LPAL2, LPAR3, LPCAT3, LPO, LPP, LRATD2, LRBA, LRFN1, LRFN2, LRIG1,
LRRC10B, LRRC14B, LRRC26, LRRC27, LRRC31, LRRC36, LRRC37A, LRRC37A11P, LRRC37A12P, LRRC37A15P, LRRC37A17P, LRRC37A4P, LRRC37A9P, LRRC4C, LRRC56, LRRC58, LRRC63, LRRC75B, LRRC9, LRRN1, LRRTM3, LRTOMT, LTC4S, LTF, LUZP2,
LYNX1, LYPD8, LYPLAL1, LYRM9, MACIR, MAF, MAFB, MAFIP, MAGEA1, MAGEA10, MAGEA12, MAGEA2, MAGEA2B, MAGEA3, MAGEA4, MAGEA6, MAGEE2, MAGEF1, MAJIN, MAL2, MAML3, MANEA, MANSC1, MAOA, MAP1B,
MAP2, MAP3K13, MAP7, MAP9, MAPK10, MAPK8IP1, MAPT, MARCKSL1, MARK1, MARVELD2, MAST4, MATCAP1, MB, MBLAC1, MBLAC2, MBOAT2, MBP, MCCC1, MCCC2, MCF2L, MCHR2, MCTP2, MDH1B, ME1, MED15P1,
MED15P6, MED15P7, MEIS3P1, MEIS3P2, MEMO1P1, MESP1, MESP2, METRN, METTL25, METTL27, MFAP3L, MFSD6, MFSD6L, MGMT, MGST2, MIA3, MICU3, MID1IP1, MID2, MIGA1, MIMS2, MIMS3P, MIOXP1, MIPOL1, MKNK2,
MKRN2OS, MKRN3, MKRN9P, MLEC, MLH3, MLLT10P1, MLPH, MMAA, MME, MMEL1, MMP13, MMP16, MMP21, MMP24, MMP24OS, MMP26, MOGAT2, MORC4, MOV10L1, MPC2, MPL, MPP2, MPV17L, MPZL2, MPZL3,
MRGPRE, MRPL15P1, MRPL35P2, MRPS33, MRTFB, MS4A13, MS4A18, MS4A8, MSL3B, MSRB2, MT1DP, MT1G, MT3, MTARC1, MTARC2, MTCL2, MTCO1P1, MTCO1P48, MTCO3P38, MTCO3P42, MTCO3P45, MTND2P11, MTND4P11, MTND4P17, MTND4P20,
MTND5P15, MTRNR2L1, MTRNR2L10, MTRNR2L11, MTRNR2L12, MTRNR2L3, MTRNR2L4, MTRNR2L5, MTRNR2L6, MTRNR2L8, MTX3, MUC5AC, MVB12B, MXRA8, MYADML2, MYBPC1, MYEF2, MYH14, MYL5, MYO15B, MYO5BP1, MYO5BP2, MYO5C, MYO6, MYOZ1,
MYRIP, MYT1, NAAA, NAALADL2, NADK2, NAIP, NALF2, NANOGP8, NAP1L2, NAP1L3, NAPEPLD, NAPRT, NAPSB, NAT1, NAT2, NAT8B, NBEAP1, NBPF7P, NBR2, NCAM2, NCBP2L, NCOA1, NCOA2, NCOR1, NDN,
NDP, NDRG2, NDUFAF3, NDUFAF4P3, NDUFB4, NDUFB4P3, NEBL, NECAP1, NECTIN4, NEDD4L, NEIL2, NEK2P2, NEK9, NETO1, NEURL1B, NEXMIF, NF1P1, NF1P11, NF1P2, NF1P4, NF1P6, NF1P9, NFASC, NFAT5, NFIA,
NFIC, NFIX, NGEF, NHSL3, NIPAL1, NIPAL2, NIPSNAP3A, NIT2, NKAIN3, NKPD1, NKX3-1, NLGN1, NLGN4X, NLGN4Y, NLRP2, NLRP4, NLRP9, NLRX1, NME5, NMNAT2, NMRK1, NOTCH3, NOVA1, NOXA1, NPDC1,
NPIPB6, NPIPB8, NPPC, NPTX2, NPTXR, NR3C2, NRG3, NRN1, NRP1, NRXN1, NSD1, NTNG1, NTSR2, NUCB2, NUDT12, NUDT16L2P, NUDT19P5, NUDT8, NUDT9, NUMA1, NUPR1, NWD1, NXF2, NXF2B, NXPE1,
NXPE4, NXPH4, OACYLP, OAZ3, OCLN, ODAD3, ODAD4, ODAM, OGDHL, OLFM2, OMA1, OOEP, OOSP1P2, OPLAH, OPRK1, OR13C3, OR13C5, OR13D1, OR13D3P, OR13E1P, OR13J1, OR2A1, OR2A7, OR2A9P, OR4F28P,
OR51E1, OR51E2, OR52E5, OR52E6, OR52I1, OR52I2, OR52N2, OR52N3P, OR52P1, OR56B1, OR56B2, OR5B2, OR5H8, OR6L2P, OR7E100P, OR7E102P, OR7E108P, OR7E110P, OR7E115P, OR7E116P, OR7E117P, OR7E121P, OR7E125P, OR7E128P, OR7E129P,
OR7E136P, OR7E145P, OR7E14P, OR7E154P, OR7E157P, OR7E161P, OR7E1P, OR7E22P, OR7E39P, OR7E47P, OR7E62P, OR7E91P, OR7E96P, OR7L1P, OR8A1, OR8A2P, OR8D1, OR8G1, OR8G3, OR8G5, OSBP, OSBPL5, OSCP1, OSR2, OTUB2,
OTUD7B, OVOL1, OVOL2, P4HTM, PABPC5, PACRG, PACSIN1, PAG1, PAGE1, PAK4, PALS1, PANX3, PARD6A, PARP10, PARP11, PARP4P1, PARVG, PATE1, PATE3, PATJ, PAX1, PBOV1, PBRM1, PCBD2, PCCB,
PCDH11X, PCDH11Y, PCDHB13, PCDHB15, PCDHB18P, PCDHB2, PCDHB3, PCDHB4, PCDHB5, PCDHB6, PCDHB7, PCDHB8, PCDHGA10, PCDHGA12, PCDHGA2, PCDHGA3, PCDHGA4, PCDHGA5, PCDHGA7, PCDHGA8, PCDHGA9, PCDHGB1, PCDHGB3, PCDHGB4, PCDHGB5,
PCK2, PCLO, PCMTD1, PCNX2, PCSK1N, PCSK4, PCYOX1L, PDE10A, PDE9A, PDIA2, PDLIM1P3, PDX1, PDZK1IP1, PDZRN3, PEBP4, PEG3, PELI3, PER3, PERM1, PEX10, PEX11G, PEX12, PEX7, PFKM, PGAM1P7,
PHF12, PHF2P2, PHGDH, PHGR1, PHKB, PHYH, PIGM, PIGN, PIGP, PIK3C2B, PIK3CD, PIK3IP1, PIK3R1, PIK3R3, PITPNA, PKDREJ, PKHD1L1, PKNOX2, PKP3, PLA1A, PLA2G2A, PLA2G2F, PLA2G4F, PLA2G5, PLA2G6,
PLA2G7, PLCB4, PLCH1, PLCH2, PLEKHB1, PLEKHD1, PLEKHG7, PLEKHH1, PLEKHH3, PLEKHN1, PLEKHS1, PLGRKT, PLPP1, PLPP2, PLPP5, PLPP6, PLPPR2, PLXDC2, PLXNB3, PMCHL2, PMS2, PNLIP, PNMA3, PNMA6A, PNMA6B,
PNPLA7, PNPO, PODXL2, POLI, POM121L14P, POMK, POTEB3, POTEC, POTEG, POTEI, POTEJ, POTEM, POU2AF3, POU2F3, POU5F1B, PPCS, PPDPF, PPFIA2, PPFIBP2, PPIAP3, PPIEL, PPM1K, PPP1R10, PPP1R13B, PPP1R1B,
PPP1R3B, PPP2R2A, PPP2R2C, PPP3CA, PRAC1, PRAC2, PRAME, PRAMEF12, PRAMEF14, PRAMEF15, PRAMEF2, PRAMEF20, PRAMEF25, PRAMEF34P, PRAMEF8, PRDM12, PRKAA1, PRKACB, PRKD1, PRKG2, PRKN, PRKY, PROM2, PRPF40B, PRPH,
PRR15L, PRR34, PRR36, PRR5-ARHGAP8, PRRG2, PRRG4, PRSS1, PRSS8, PRUNE2, PSCA, PSD4, PSMD8P1, PTCD2, PTCRA, PTGER4P2, PTGFR, PTGR2, PTH, PTK2B, PTK6, PTPN13, PTPN20, PTPN20CP, PTPN6, PTPRF,
PTPRR, PTPRS, PURA, PWWP2B, PYGO1, PYROXD2, QRFP, R3HDM2, RAB17, RAB19, RAB1C, RAB25, RAB26, RAB39B, RAB3A, RAB3B, RAB3D, RAB5B, RAB5CP2, RAB6B, RAB6C, RAB6C-AS1, RAB9B, RABL3, RAET1L,
RALGAPA1, RALGPS1, RALYL, RAMP1, RANBP3L, RAP1GAP2, RASEF, RASSF3, RBBP8NL, RBM24, RBM47, RCAN2, RCOR3, RDH11, RDH12, REEP3, REG4, RELCH, REM2, REPIN1, REPS2, RETREG1, RFPL2, RFPL4AP6, RFX3,
RFX6, RGMB, RGS11, RGS9BP, RHOD, RHOU, RHOV, RHOXF1P1, RHPN1, RHPN2, RIBC1, RIC3, RIMKLA, RIMS1, RIMS4, RIPK4, RIT2, RLIMP2, RLN1, RLN2, RMI1, RNF103, RNF138P1, RNF144B, RNF152P1,
RNF180, RNF187, RNF223, RNF224, RNF225, RNF2P1, RNF41, ROBO3, ROCK1P1, ROGDI, ROPN1, ROPN1B, RORC, RPH3AL, RPL10L, RPL12P20, RPL12P25, RPL18P13, RPL21P2, RPL22L1, RPL31P2, RPL31P20, RPL3P1, RPL6P12, RPL7P16,
RPL7P17, RPL7P39, RPL9P29, RPS10P5, RPS3AP2, RPS4Y1, RPS6KA2, RPS6KA6, RPS6KL1, RPS6P8, RPS9P1, RPSAP1, RPSAP69, RRAGD, RSAD2, RSPH1, RSPO4, RTL5, RTN1, RTN3, RTN4RL1, RUFY4, RUNDC1, RWDD2A, RXFP3,
RXRA, RYR2, SACK1F, SACK1H, SAMD12, SAMD13, SAMD15, SAR1B, SARAF, SARM1, SAXO1, SAYSD1, SBF2, SBK1, SCAMP4, SCARB2, SCGB1D2, SCGB2A1, SCMH1, SCNN1A, SCNN1B, SCNN1G, SDAD1P1, SDHDP1, SDR9C7,
SDSL, SECISBP2L, SECTM1, SEL1L3, SELENBP1, SELENOM, SELENOP, SELL, SEMA3G, SEMA4A, SEMA4D, SEMA6A, SEPTIN3, SEPTIN5, SERF1A, SERF1B, SERINC2, SERINC5, SERPINB5, SERPINE3, SESN1, SESN3, SETBP1, SETD7, SEZ6L2,
SFTPA1, SFTPA2, SGSM1, SH3RF1, SHANK2, SHBG, SHC2, SHISA4, SHROOM2, SHROOM2P1, SHROOM3, SHTN1, SI, SIAE, SIDT2, SIL1, SLAIN1, SLC10A5, SLC10A7, SLC11A2, SLC12A7, SLC12A8, SLC16A14, SLC16A8, SLC16A9,
SLC22A1, SLC22A10, SLC22A17, SLC22A2, SLC22A23, SLC22A3, SLC22A31, SLC22A6, SLC25A16, SLC25A27, SLC25A30, SLC25A33, SLC25A35, SLC25A36P1, SLC25A3P2, SLC25A45, SLC26A1, SLC26A11, SLC2A11, SLC2A12, SLC30A4, SLC33A1, SLC34A1, SLC34A3, SLC35A5,
SLC35E1, SLC35E2B, SLC37A1, SLC43A2, SLC44A1, SLC44A2, SLC44A3, SLC44A4, SLC45A1, SLC45A2, SLC45A3, SLC46A1, SLC49A3, SLC4A3, SLC4A4, SLC4A9, SLC50A1, SLC52A3, SLC5A1, SLC5A4, SLC60A1, SLC6A11, SLC6A3, SLC7A11, SLC7A13,
SLC7A8, SLC9A1, SLC9A2, SLC9A7, SLCO5A1, SLFN5, SLIT1, SLITRK3, SLITRK6, SMAD9, SMARCE1P2, SMCO4, SMIM10L2A, SMIM10L2B, SMIM14, SMIM45, SMKR1, SMOC2, SMPD1, SMPDL3B, SNAP91, SNED1, SNN, SNRPN, SNTB2,
SNURF, SNX18P10, SNX18P12, SNX18P13, SNX18P14, SNX18P1Y, SNX18P23, SNX18P24, SNX18P25, SNX18P26, SNX19, SNX19P2, SNX5P1, SOD3, SOHLH2, SORD, SORD2P, SOWAHB, SOX8, SP9, SPAG8, SPATA13, SPATA18, SPATA20, SPATA31E3P,
SPATA32, SPATC1, SPDEF, SPDYE21, SPECC1L, SPG11, SPIC, SPIN3, SPINT1, SPINT2, SPON2, SPRY3, SPRYD4, SPTBN2, SPTBN5, SPTLC3, SRCIN1, SRD5A3, SREBF1, SRGAP3, SRMS, SRP72P2, SRSF8, SSPOP, SSR4P1,
SSU72L2, SSU72L6, SSU72P6, ST13P2, ST14, ST3GAL1, STAP2, STARD6, STBD1, STEAP1, STEAP2, STK32A, STK33, STK36, STK39, STRBP, STUM, STX19, STXBP5L, STYK1, SULT2B1, SUOX, SUSD4, SUSD6, SV2C,
SVIP, SYBU, SYCE3, SYCP3, SYNE4, SYNGR2, SYNGR4, SYNJ2BP, SYNRG, SYT4, SYT7, SYTL1, SYTL2, TACC2, TADA2B, TAF1L, TAFA4, TANC1, TAS1R1, TAS2R38, TBC1D10C, TBC1D16, TBC1D30, TBC1D8B, TBL1XR1,
TBL1Y, TBX1, TBX10, TBX3, TC2N, TCEAL2, TCEAL3, TCERG1L, TCF3P1, TCTA, TCTN1, TDH, TDRD1, TDRP, TEDDM1, TEKT4P2, TENM1, TENM2, TESMIN, TET2, TEX38, TFAMP1, TFAP2C, TFAP2E, TFF3,
TGFBR3L, TGM3, TGM6, THAP12P4, THEM5, THNSL1, THNSL2, THRB, THRSP, THTPA, TIGD6, TIGD7, TJP1, TJP3, TKFC, TLCD1, TLCD5, TLE3, TLE6, TLL1, TLL2, TLR5, TM7SF2, TMC1, TMC3,
TMC4, TMCO4, TMED10, TMED11P, TMEFF2, TMEM125, TMEM132A, TMEM134, TMEM140, TMEM144, TMEM179, TMEM179B, TMEM184A, TMEM184C, TMEM191A, TMEM192, TMEM198B, TMEM210, TMEM229B, TMEM238, TMEM238L, TMEM25, TMEM254, TMEM38B, TMEM45B,
TMEM47, TMEM50B, TMEM52, TMEM54, TMEM59L, TMEM63C, TMEM68, TMEM80, TMEM86A, TMEM87A, TMEM88, TMEM8B, TMPRSS11E, TMPRSS13, TMPRSS2, TMTC2, TNFRSF10C, TNFRSF10D, TNFRSF19, TNFSF13, TNFSF15, TNFSF4, TNK1, TNNI1, TNRC6B,
TOLLIP, TOM1L2, TOX3, TP53, TP53I11, TP53INP1, TP53TG3, TP53TG3B, TP53TG3C, TP53TG3D, TP53TG3F, TPD52, TPI1P2, TPM3P1, TPPP, TRAM1L1, TREHP1, TRERF1, TREX1, TRIM36, TRIM43, TRIM43B, TRIM43CP, TRIM48, TRIM49,
TRIM49B, TRIM49C, TRIM49D1, TRIM49D2, TRIM51BP, TRIM53AP, TRIM53BP, TRIM53CP, TRIM68, TRIM69, TRPM2, TRPM4, TRPM5, TRPM8, TRPS1, TRPV6, TSHZ3, TSPAN1, TSPAN15, TSPEAR, TSPOAP1, TSPYL1, TSPYL4, TSSK1A, TSTD1,
TTC12, TTC21B, TTC23L, TTC29, TTC36, TTC39A, TTC3P1, TTC6, TTC8, TTLL1, TTLL6, TTLL7, TTYH2, TUB, TUBA3D, TUBA3E, TUBA4A, TUBB1P1, TUBB4A, TUBB8, TUBB8B, TUBBP5, TUBG1P, TUFMP1, TULP1,
TULP4, TXLNGY, TXNRD3, TYRP1, TYSND1, UAP1, UBE2D4, UBE2E2, UBQLN2, UBTFL9, UFL1, UFSP1, UGT2B10, UGT2B15, UGT2B17, UGT2B24P, UGT2B25P, UGT2B28, UGT2B4, UHMK1, ULK2, UMODL1, UOX, UPK3A, USF3,
USP17L1, USP17L11, USP17L14P, USP17L2, USP17L4, USP17L7, USP24P1, USP32P2, USP40, USP43, USP46, USP54, USP9Y, UTRN, UTY, UVSSA, VASH2, VCX, VCX2, VCY, VCY1B, VDAC2P1, VENTXP5, VGLL4, VIPR1,
VMAC, VN1R71P, VN1R83P, VN1R85P, VN1R93P, VN2R17P, VPREB3, VSIG10, VTA1P2, VWA1, VWA2, VWF, WASF3, WDFY3, WDR31, WDR5B, WDR7, WDR72, WDR88, WEE2, WIZP1, WNK2, WNK3, WNT10A, WNT10B,
WNT7B, WSB2, WWC1, XAGE1A, XAGE1B, XIAP, XKR9, XPNPEP3, ZACN, ZBBX, ZBED3, ZBTB16, ZBTB32, ZBTB37, ZBTB42, ZBTB43, ZBTB45, ZBTB45P1, ZBTB7B, ZC2HC1C, ZDHHC11B, ZDHHC21, ZDHHC23, ZDHHC24, ZDHHC8BP,
ZFHX2, ZFHX3, ZFP2, ZFP28, ZFP37, ZFY, ZG16B, ZHX3, ZIK1, ZIM2, ZKSCAN1, ZMAT1, ZMYND12, ZMYND15, ZNF10, ZNF132, ZNF135, ZNF141, ZNF214, ZNF217, ZNF229, ZNF239, ZNF248, ZNF25, ZNF252P,
ZNF253, ZNF256, ZNF264, ZNF285, ZNF287, ZNF300, ZNF300P1, ZNF32, ZNF320, ZNF334, ZNF354C, ZNF382, ZNF385B, ZNF391, ZNF396, ZNF415, ZNF418, ZNF419, ZNF429, ZNF433, ZNF44, ZNF441, ZNF454, ZNF462, ZNF467,
ZNF470, ZNF471, ZNF483, ZNF497, ZNF502, ZNF518B, ZNF519P3, ZNF525, ZNF528, ZNF532, ZNF540, ZNF542P, ZNF549, ZNF559, ZNF559-ZNF177, ZNF568, ZNF571, ZNF582, ZNF583, ZNF595, ZNF605, ZNF606, ZNF610, ZNF613, ZNF625,
ZNF648, ZNF652, ZNF658, ZNF658B, ZNF663P, ZNF667, ZNF671, ZNF676, ZNF677, ZNF679, ZNF680, ZNF682, ZNF708, ZNF717, ZNF728, ZNF737, ZNF747, ZNF75D, ZNF772, ZNF778, ZNF780A, ZNF780B, ZNF790, ZNF793, ZNF812P,
ZNF814, ZNF827, ZNF829, ZNF84, ZNF844, ZNF862, ZNF875, ZNF879, ZNF880, ZNF883, ZNF91, ZNG1E, ZP1, ZP3, ZP3RP, ZPLD1, ZSCAN18, ZSCAN23, ZSWIM7, ZXDA
